Organism: Homo sapiens
Source: Harmonizome dataset CTD Gene-Chemical Interactions
Set type: chemical
Association: gene-chemical associations by manual literature curation
Measurement: association by literature curation

Genes (18):
- BIRC5 (baculoviral IAP repeat containing 5)
- CASP3 (caspase 3)
- FNTA (farnesyltransferase, CAAX box, subunit alpha)
- FNTB (farnesyltransferase, CAAX box, subunit beta)
- HMGCR (3-hydroxy-3-methylglutaryl-CoA reductase)
- HRAS (HRas proto-oncogene, GTPase)
- ICAM1 (intercellular adhesion molecule 1)
- IL12B (interleukin 12B)
- IL1B (interleukin 1 beta)
- KRAS (KRas proto-oncogene, GTPase)
- MAPK1 (mitogen-activated protein kinase 1)
- MAPK3 (mitogen-activated protein kinase 3)
- MAPK8 (mitogen-activated protein kinase 8)
- MMP9 (matrix metallopeptidase 9)
- RAC1 (Rac family small GTPase 1)
- RHOA (ras homolog family member A)
- SELE (selectin E)
- TNF (tumor necrosis factor)

Gene list: farnesyl pyrophosphate
Link: http://ctdbase.org/detail.go?type=chem&acc=C004808
